glycine-gated chloride channel complex
Macaca mulatta, Gene Ontology annotations

A protein complex that forms a transmembrane channel through which chloride ions may pass in response to glycine binding to the channel complex or one of its constituent parts.

Identifier: GO:0016935
Parent terms: is a chloride channel complex; is a plasma membrane protein complex
Aspect: cellular component
Evidence codes: IEA electronic annotation

Genes annotated directly (3):
- GLRA1 (glycine receptor alpha 1): part of, IEA
- GLRA3 (glycine receptor alpha 3): part of, IEA
- GLRB (glycine receptor beta): part of, IEA
